BL2586 (NCOR2)
Homo sapiens, Harmonizome dataset NURSA Protein Complexes

Set type: protein complex
Association: protein-protein complex associations by identification of protein in complex recovered using IP-MS
Measurement: protein complex by immuno-precipitation followed by mass spectrometry

Genes (93):
- CEMIP (cell migration inducing hyaluronidase 1)
- CUL2 (cullin 2)
- FNBP4 (formin binding protein 4)
- CHD8 (chromodomain helicase DNA binding protein 8)
- EEF1A1 (eukaryotic translation elongation factor 1 alpha 1)
- HCFC1 (host cell factor C1)
- PCBP1 (poly(rC) binding protein 1)
- NUMA1 (nuclear mitotic apparatus protein 1)
- FUBP1 (far upstream element binding protein 1)
- DDX46 (DEAD-box helicase 46)
- RFC4 (replication factor C subunit 4)
- POLR1B (RNA polymerase I subunit B)
- ACTR5 (actin related protein 5)
- LIMS2 (LIM zinc finger domain containing 2)
- RACGAP1 (Rac GTPase activating protein 1)
- RPA1 (replication protein A1)
- PLEKHH3 (pleckstrin homology, MyTH4 and FERM domain containing H3)
- DDX52 (DExD-box helicase 52)
- PIK3CA (phosphatidylinositol-4,5-bisphosphate 3-kinase catalytic subunit alpha)
- CAPRIN1 (cell cycle associated protein 1)
- CNTLN (centlein)
- GTF2I (general transcription factor IIi)
- SEPTIN9 (septin 9)
- TUBB (tubulin beta class I)
- RFC5 (replication factor C subunit 5)
- HSPA1L (heat shock protein family A (Hsp70) member 1 like)
- POLR1G (RNA polymerase I subunit G)
- ACTC1 (actin alpha cardiac muscle 1)
- DSP (desmoplakin)
- RPRD2 (regulation of nuclear pre-mRNA domain containing 2)
- RUVBL1 (RuvB like AAA ATPase 1)
- NUP153 (nucleoporin 153)
- RFC1 (replication factor C subunit 1)
- NOLC1 (nucleolar and coiled-body phosphoprotein 1)
- HSPA5 (heat shock protein family A (Hsp70) member 5)
- KIF2C (kinesin family member 2C)
- KIF23 (kinesin family member 23)
- LRRC1 (leucine rich repeat containing 1)
- RBM39 (RNA binding motif protein 39)
- MCF2L2 (MCF.2 cell line derived transforming sequence-like 2)
- DLAT (dihydrolipoamide S-acetyltransferase)
- TUBB3 (tubulin beta 3 class III)
- POLR1E (RNA polymerase I subunit E)
- ECT2 (epithelial cell transforming 2)
- NOP9 (NOP9 nucleolar protein)
- TUBA3E (tubulin alpha 3e)
- HNRNPK (heterogeneous nuclear ribonucleoprotein K)
- TCOF1 (treacle ribosome biogenesis factor 1)
- PIK3R4 (phosphoinositide-3-kinase regulatory subunit 4)
- DDX5 (DEAD-box helicase 5)
- HSP90AB1 (heat shock protein 90 alpha family class B member 1)
- POLR1A (RNA polymerase I subunit A)
- ATG4D (autophagy related 4D cysteine peptidase)
- RFC2 (replication factor C subunit 2)
- PTBP1 (polypyrimidine tract binding protein 1)
- TUBB4B (tubulin beta 4B class IVb)
- ACTL6A (actin like 6A)
- MAD1L1 (mitotic arrest deficient 1 like 1)
- EEF1A2 (eukaryotic translation elongation factor 1 alpha 2)
- HSPA8 (heat shock protein family A (Hsp70) member 8)
- RBBP4 (RB binding protein 4, chromatin remodeling factor)
- NFRKB (nuclear factor related to kappaB binding protein)
- TRIP13 (thyroid hormone receptor interactor 13)
- HNRNPU (heterogeneous nuclear ribonucleoprotein U)
- HLTF (helicase like transcription factor)
- XRCC6 (X-ray repair cross complementing 6)
- TUBA1B (tubulin alpha 1b)
- MATR3 (matrin 3)
- H2AC8 (H2A clustered histone 8)
- CCAR2 (cell cycle and apoptosis regulator 2)
- LMNA (lamin A/C)
- HSP90AA1 (heat shock protein 90 alpha family class A member 1)
- MKI67 (marker of proliferation Ki-67)
- TPR (translocated promoter region, nuclear basket protein)
- TOP2A (DNA topoisomerase II alpha)
- POLDIP3 (DNA polymerase delta interacting protein 3)
- TOP1 (DNA topoisomerase I)
- HSPA1B (heat shock protein family A (Hsp70) member 1B)
- TOP2B (DNA topoisomerase II beta)
- HSPA6 (heat shock protein family A (Hsp70) member 6)
- CCT3 (chaperonin containing TCP1 subunit 3)
- CNOT1 (CCR4-NOT transcription complex subunit 1)
- GTF3C1 (general transcription factor IIIC subunit 1)
- NAT10 (N-acetyltransferase 10)
- TPX2 (TPX2 microtubule nucleation factor)
- RIF1 (replication timing regulatory factor 1)
- RANBP2 (RAN binding protein 2)
- DDX39A (DExD-box helicase 39A)
- ELF1 (E74 like ETS transcription factor 1)
- PDHX (pyruvate dehydrogenase complex component X)
- FHL3 (four and a half LIM domains 3)
- RUVBL2 (RuvB like AAA ATPase 2)
- COIL (coilin)
